# levodopa CTD 00006206

Organism: Homo sapiens
Source: Enrichr library DSigDB
Set type: genes related to a drug: targets, kinase assay hits, perturbation signatures and literature links
Resource: http://tanlab.ucdenver.edu/DSigDB/DSigDBv1.0/

Genes (31):
DBH, BLM, CBX1, AVP, CASP3, APEX1, COMT, UHRF1, GH1, WRN, DRD1, MPHOSPH8, MAP3K5, TSHB, POLH, PSIP1, AR, RECQL, TRA, EHMT2, POLK, POLI, DDC, HSD17B10, SOD1,
KDM4E, MBD2, PRL, FEN1, IL1B, KDM4A
